Organism: Homo sapiens
Source: miEAA, miRPathDB GO Biological process mature

microRNAs (2):
hsa-miR-34a-5p, hsa-miR-605-5p

microRNA set: negative regulation of fermentation
